oocyte maturation
Gallus gallus, Gene Ontology annotations

A developmental process, independent of morphogenetic (shape) change, that is required for an oocyte to attain its fully functional state. Oocyte maturation commences after reinitiation of meiosis commonly starting with germinal vesicle breakdown, and continues up to the second meiotic arrest prior to fertilization.

Identifier: GO:0001556
Parent terms: is a developmental process involved in reproduction; is a cell maturation; part of oocyte development
Child terms with annotated genes: meiotic cell cycle process involved in oocyte maturation (2)
Aspect: biological process
Evidence codes: IBA biological aspect of ancestor; IEA electronic annotation

Genes annotated directly (2):
- ZAR1 (zygote arrest 1): involved in, IBA
- ZAR1L (zygote arrest 1-like): involved in, IBA; IEA

Genes annotated directly: involved in, IEA (4):
YTHDF2, WASHC5, MOS, RAB24

Further genes annotated to more specific terms (2):
NPPC NPR2
